# P-type calcium transporter activity

Organism: Dictyostelium discoideum
Source: Gene Ontology annotations
Aspect: molecular function
Evidence codes: IBA biological aspect of ancestor; IDA direct assay; IEA electronic annotation; ISS sequence or structural similarity

Enables the transfer of a solute or solutes from one side of a membrane to the other according to the reaction: ATP + H2O + Ca2+(in) = ADP + phosphate + Ca2+(out).

Genes annotated directly (3):
- DDB_G0289473 (P-type ATPase): enables, IEA; ISS; IBA
- patA (P-type ATPase): enables, IDA PMID:2963624; IDA PMID:9885293; IEA; IBA
- DDB_G0284605 (P-type ATPase): enables, IEA; ISS; IBA

Identifier: GO:0005388
Synonyms: ATP-dependent calcium transmembrane transporter activity; calcium transmembrane transporter activity, phosphorylative mechanism; calcium transporting ATPase activity; calcium-transporting ATPase activity
Parent terms: is a calcium ion transmembrane transporter activity; is a P-type ion transporter activity; is a ATPase-coupled monoatomic cation transmembrane transporter activity
